Organism: Rattus norvegicus
Source: Rat Genome Database disease ontology annotations
Evidence codes: ISO sequence orthology

Genes annotated directly (9):
- Ctnna1 (catenin alpha 1): ISO from ClinVar PMID:25741868
- Col6a3 (collagen type VI alpha 3 chain): ISO from ClinVar PMID:20301676
- Ovol2 (ovo-like zinc finger 2): ISO from CTD PMID:26873447
- Msh2 (mutS homolog 2): ISO from ClinVar PMID:25741868
- Ovol1 (ovo like transcriptional repressor 1): ISO from CTD PMID:26873447
- Bap1 (BRCA1 associated deubiquitinase 1): ISO from ClinVar PMID:25741868
- Crebbp (CREB binding lysine acetyltransferase): ISO from ClinVar PMID:25741868
- Ctnnb1 (catenin beta 1): ISO from CTD; ISO from OMIM; ISO from ClinVar PMID:10192393; 1 more
- Mutyh (mutY DNA glycosylase): ISO from ClinVar PMID:15236166

Disease: pilomatrixoma
A tumor composed of cells resembling those of the hair matrix, which undergo 'mummification' and may calcify. It is a relatively uncommon tumor, which may occur at any age from infancy. The majority of patients are under 20, and females are affected more than males. The lesion is usually a solitary deep dermal or subcutaneous tumor 3-30 mm in diameter, situated in the head, neck, or upper extremity. (From Rook et al., Textbook of Dermatology, 4th ed, p2401)
Identifier: DOID:5374
Synonyms: benign pilomatricoma; benign pilomatrixoma; Calcifying Epithelioma of Malherbe; Epithelioma Calcificans Of Malherbe; Malherbe calcifying epithelioma; pilomatricoma
Parent terms: is a hair follicle neoplasm; is a Basal Cell Neoplasms
